Piriform-amygdalar area, polymorph layer
Mus musculus (genes given as human orthologs), Harmonizome dataset Allen Brain Atlas Adult Mouse Brain Tissue Gene Expression Profiles

Set type: tissue
Association: gene-tissue associations by differential expression of gene across tissues
Measurement: gene expression by in situ hybridization

High expression (925):
FNDC4, CSTPP1, KIF23, SBSN, LSM12, PIF1, MAP2, PCSK9, MEIG1, ZNF706, ZNF395, ERC2, CLDN19, C9orf85, GTF2F2, EIF2AK3, PRR3, EMC3, TAS1R2, EIF2B2, FAM241B, BEX1, LYPD1, PSMB5, ILKAP,
CENPN, CNOT1, PPP1R9B, PPP2CA, RAB23, MRPL37, CAMK2D, ROR1, PLSCR3, NEGR1, AFG3L2, GABRA3, XRCC6, COCH, FEM1A, GRHL1, EFNA1, RPS6KB1, RAB11FIP3, RBM26, NKAP, SHMT1, SHPK, EPB42, SPACA1,
NKAIN2, PRKAR1B, UCMA, SLITRK5, DBNDD2, SAA1, LAMB3, SLC2A3, SELENOT, STC2, CLSPN, CFAP276, MELK, SERP2, RFX3, KNG1, IFT52, GINS3, CCNE1, PDC, TAS2R42, FILIP1, CORO1A, NOL11, EIF4G3,
CYP1A2, CRACR2A, SEC63, NIFK, CEP55, PTRH2, TRAF1, CHCHD6, EIF4EBP2, SLC30A3, SLC35E1, NEURL1, INTS6L, CBR4, IL21R, HBS1L, HLCS, YIPF5, CCDC39, ALG14, RNF130, OTULINL, CCDC169, IKZF3, C6orf141,
MYH11, MMP12, ANKS4B, PLXND1, TMEM39B, PCNX1, MDP1, SYT17, THOC3, LHFPL1, ACVR2A, GLOD4, LPL, PRKCZ, XDH, PTBP3, NCBP1, FBXO45, MED30, KRT12, ALKBH2, PLPPR1, RGL1, SPPL3, DNAJC10,
GORAB, FBXO46, SMPD4, COMMD10, ABCA8, FANCE, NTAN1, CCDC80, TSPAN13, PXDN, PLEKHF2, NOP16, POLR2K, ZDHHC6, RIBC2, SH3BP1, PTX3, CD2BP2, YPEL1, IL27, NAA40, UBIAD1, FBXO6, RNF2, PLA2G15,
TCEAL5, CPLX4, ZCCHC3, MACIR, ABHD16A, SMOC1, ZKSCAN8, DUS1L, PAK3, DNAJB11, MMRN1, AP4S1, TRMT5, GLB1L2, RCC1, INTS13, SLC25A35, CRNKL1, FSTL3, MARCHF9, CPD, TFPT, TXNDC9, NFU1, PUM3,
CNTD1, NUCB2, TSSK2, PLSCR4, SIX1, SPRYD4, NPBWR1, FBXL6, HNRNPUL2, CNOT9, VPS26B, ERLEC1, SIRT7, TRPC4AP, NLGN3, ZDHHC21, BOP1, KRAS, WDR37, TPP1, PLCZ1, SHTN1, GLCE, CASP3, CYP8B1,
MED24, PPOX, NXNL1, RNF121, CCNY, PEX3, CCDC137, SLC2A10, SIKE1, CFAP53, MIS12, CYP3A5, AASDH, EIPR1, KLK7, ITGB8, RDH12, TMUB2, SF3A1, RMND1, ESRP1, SEC22A, RREB1, USP10, TRUB1,
GPRASP1, YIPF4, GPRIN1, QSOX2, MPST, PALMD, PKP1, METRNL, CHEK1, HOXD1, PRR12, EPHA3, IFT122, FBXL16, BID, HINT2, FOXJ3, TRMT2A, KCNV2, L2HGDH, CCDC54, IRX6, CDH4, GNAT3, NT5DC2,
TMEM9B, CREM, GNB1, IRF4, DHX30, GATB, ZFP92, CHST1, PRKD2, ARHGEF7, CCDC148, DMBT1, AP2S1, ULBP1, BCL2L2, ABHD14B, FNDC3A, FGD2, CENPT, SWI5, CCDC181, A1CF, NR2F1, ZNRF2, BUD13,
DPY30, ASH1L, C3orf18, TRIAP1, CARM1, PDE3B, ARSB, PCDHB1, TMEM40, HAUS8, MZB1, MAP9, SMAD3, ARHGDIA, KLB, TAF9, BCL2L11, RAD54L, RPRM, C11orf97, LRRC57, UNCX, GDF9, HPDL, BTK,
PTPRK, NVL, MAGI3, XRN1, GARIN5A, CRTC2, TIMM17B, CPNE6, TPM3, RCC1L, S1PR4, SH3PXD2A, SNX12, EXOC3L1, AP1S1, JUNB, SLCO2B1, XPO7, TAFA2, USH1C, RUNX3, SEPTIN6, SLC4A10, NECTIN1, LRRC42,
ACTN1, TRAFD1, CEP15, NEURL4, EIF3B, KCNC4, DNAL1, SSR3, PBX2, PRPH2, EPHA6, KCTD18, ELK1, GDF6, RPUSD1, MBLAC2, AP3S1, CCL4, HINFP, C1QTNF7, CRY1, FBF1, WDR18, WSB2, PAOX,
QTRT1, EMID1, SLC26A2, ADAM33, GRXCR2, NABP2, SPMIP3, PEA15, IL24, NMT2, NLGN2, CNGA2, ANAPC16, PKM, TMLHE, SDC3, RILPL2, E2F4, ANKS1B, RAB24, PECR, ACTN4, IL1RAPL1, SNU13, KCNF1,
TMEM183A, FAM171B, KBTBD7, GAPDHS, ATP2B4, ANKRD46, DRP2, MACC1, MYH3, GABRB1, EML6, ELMO2, SACK1G, PPP1R7, COL7A1, MPP2, PIK3R2, TERF1, CD274, CCDC17, JPH4, PPP1R1B, CROCC, CSF3R, PDZD11,
PHYHIP, YLPM1, PPM1J, PAICS, CRISPLD1, RNF214, CD247, TMEM52B, HDAC4, CCDC60, ATG10, SEPTIN5, TERB1, KIF11, TMEM9, ANKRA2, S100A5, DCAF7, ZNF366, AK5, TM4SF4, SWSAP1, SLC75A1, NME8, TGM5,
MDFIC, CAMK2B, CFAP68, E2F2, TAS2R39, MYL6, ZFAND3, NPTX1, ARHGEF5, TOP3B, CPPED1, HPS1, GPR162, UXS1, SLC25A44, LIM2, RNF224, ARHGEF12, KIF18A, RTN1, BKGD, FSCN1, NCOA2, SLC17A4, ADGRA2,
ZP2, MAPK9, RBM10, KRCC1, HTR3A, YJU2, GPS2, SLC16A14, G6PC2, GALNT11, SPATA19, COL4A1, B4GALNT3, MGAT5B, IL25, MYO5B, STX12, FCSK, VPS4A, ABCG8, REEP6, TBPL1, PLPBP, INS, MRPL36,
DDI2, ATP6V0C, DKC1, ESPNL, TEK, MRPL44, HEBP1, ARMH3, WDR13, ZFAND5, UHRF2, RGS18, RUFY4, MMP20, AP2M1, TRAPPC6B, KIN, PPP4R3B, CHIA, RASGEF1A, CRY2, CDH16, VANGL2, RRP12, SMPDL3B,
PIBF1, MRPS31, DDX27, NRAS, LGALS3, ZFP37, ATP6V0A2, ZNF18, GCC2, ANGEL2, ADD1, ECHDC2, ZBTB48, STUB1, RCOR1, DDN, OLA1, RNF185, MARCKSL1, PDK1, GRIPAP1, TSPEAR, CD28, DZIP1L, RAB27A,
LARP1, PDZRN4, PPP1R18, SERPINA6, FGF5, MYBBP1A, MANBAL, ASIC2, SUPT5H, SLC36A3, VPS26C, TBC1D13, OXTR, PLIN2, RIOK3, LIME1, ARK2C, PRRG2, CASP7, YAP1, AUP1, DHX34, GTF2E1, MPZL2, TM9SF2,
CIAO3, CCT2, SHMT2, UCP2, CDO1, SLC35D2, USP46, TMEM236, HSD17B10, RTN4RL1, NUP43, AK9, DUSP29, PGBDF, RHOBTB2, TIA1, MTMR6, OR2T1, SELENOO, AZIN1, PADI6, STARD7, CNBD2, ARF4, PPFIA2,
CDC34, SORBS2, LPCAT3, IL18BP, MED10, DOK3, NUF2, MRPL27, KLF5, POGLUT2, GTF2A2, WDR47, MORN3, BCORL1, MYSM1, CDRT4, YBX2, FANCI, RAI1, PROZ, ARMC7, STOM, CHID1, PDCD4, ZNF787,
LACTB, GBP7, CRIPT, ANTXR2, RBM41, TFF3, VASH1, RETREG3, TYROBP, NLRP5, POC1A, PER2, GPR85, IFT38, CACNA2D1, USP1, ZNF420, TOX3, CA4, UBE2Q1, ST14, FBXO16, HSPA14, CPXCR1, AP4B1,
KRI1, TWSG1, SLIT3, FNBP4, PSMA1, USP16, H2BC10, XKR8, B4GALT6, CPA3, DENND1C, MED23, ELOA, ELK3, SPTLC1, ADGRL2, TNFSF4, ESS2, CDK7, PGBD5, SRSF6, ENTPD7, TRIM24, RNF25, KLHL20,
TMC3, ABHD5, ZDHHC5, ITGB3, PCDH17, URI1, PHTF2, SERPINB8, GORASP1, RAC1, LZTS1, PFKFB4, MTFP1, SIDT1, CENATAC, PLD3, RHBDD1, MACROD2, PINX1, LOC728763, PDGFA, ARHGEF9, EFCAB6, OPRK1, MED26,
COMMD4, FYCO1, TECPR2, ELF2, SOX8, RITA1, SERTAD3, TNNT3, ANKZF1, DGLUCY, OSBPL10, SIGLEC10, DCTPP1, NUDCD3, TSR3, LRRC56, STIM1, B3GNT4, SLC7A14, ANKRD49, ERICH1, KDELR1, EFCAB11, SPATS2, LMBRD1,
ERN2, TARM1, CEP95, FGL1, ANKLE2, SOAT1, TLX1, MRPL52, EPM2A, ZNF652, JAG1, URB1, TMEFF2, GALNT18, GABRB3, HPCAL4, RAPGEF4, CBX3, NLE1, TFDP1, BANP, KCTD4, ACTG1, RIOX2, POMK,
BSN, ALDH18A1, RNASE6, NELL2, SCGB3A2, CHMP2B, FFAR2, CLDN6, TMEM263, NHSL1, PSPH, DNAJC16, NAA20, FBH1, CRLS1, MPHOSPH6, PARP14, NMD3, BZW1, ATG16L1, POP5, DUOXA1, RGS14, SYT14, RBP3,
PARD6B, WFS1, ADGRG2, QTRT2, LRRC41, ADGRL3, PAPSS2, MTCL3, ENGASE, ACKR1, KLK12, CKAP2, MATN2, LCOR, PRELID2, AP5M1, ZBTB35, ALG9, MVP, PCGF5, CCKBR, YKT6, CXCR6, ZNF483, BFAR,
EIF3G, CAAP1, OTOL1, CNOT6L, SNAI2, GNG7, APOBEC3B, TPRG1, ABCC1, HHIPL2, DNAAF3, TTC28, GRB7, TTC14, GLMP, GJB2, IRF2BP1, FKBP1A, TNPO3, RNPS1, ZBTB24, TSC22D2, MEPCE, POLR2A, SPHKAP,
CD86, WIPF1, STRA13, DERL1, PKP4, KRT23, UBE2C, TNR, SGCE, ARFGAP1, NADK, LSR, CELF3, ZCCHC9, CRP, STN1, BRD3, ZNF436, NOTCH1, TRIM3, THEMIS, HNRNPK, NFXL1, ZXDC, EMP3,
SLC19A3, TMEM98, CSMD1, GATA3, XYLB, ZNF367, FASLG, TAX1BP3, TARDBP, TRHR, MAPK3, MTMR12, OLIG2, MYH4, CXCL13, CSRNP2, COL25A1, LRRN2, METTL6, SMARCC1, SCEL, B3GALNT1, SLC39A10, PPP1R2, PCK2,
NDC80, ADCY9, ADGRF3, TRIP13, DAB2IP, NANP, SELENOW, OMA1, LCMT1, SAMD12, KIF15, CDK9, ZNF623, CXCL16, ACKR4, NEURL1B, DIO3, ACTR2, RAD18, NCAM2, MORC2, LARS1, TMEM121B, SYT13, GABRA2,
ABCA6, GRIA2, CLIC5, TMEM128, CXCR5, ZNHIT6, C2orf68, CWC27, TCEAL6, TECTA, MEF2B, ZNF697, STYK1, CD5, N4BP2L1, EPN2, CYC1, ANGPT2, AMMECR1L, MRPL11, GNPAT, AP1G2, CDKN2C, HRAS, MMP3,
PTPN1, MPV17L, SPATC1, JPT1, CD40LG, TCEAL9, SLC35A4, FOXD2, MYO9A, ORC6, PGM2L1, RNF40, ABTB1, AP3M2, CUL1, FAM110C, CABIN1, COG3, SLC25A21, MTERF4, PGR, SOFU1, JDP2, KIF26A, PRPF39

Low expression (663):
LYZ ERICH6B USP35 STK33 CLEC14A PATL2 CFAP161 CDC42BPG CFH EVA1B ITGA3 CAVIN4 SAMD3 RNF112 GPAT2 SLC35E2B CDT1 SNUPN VSIG2 KIF13A ICMT AKAP12 HSPG2 NR5A1 MLPH
SHD BRDT SLC38A2 TSTD2 LCN9 SLC25A42 TMEM65 ZSCAN5B DNAJC5B FITM1 CYP27A1 TNS1 METRN C2CD4A CENPO DOK7 SORBS3 FBXW5 FOXH1 TPRKB DISP1 BEND3 MRPL13 AHNAK CHRNE
IQSEC3 EYA4 HPSE PRDX1 DTWD2 SIX6 NR1H2 CHCHD3 EIF2S2 C1orf50 OR52L1 KIF5A PHF5A CCL1 H1-6 SCN1A PLCB4 PLSCR5 ADSS1 STIP1 NBEAL2 CP ZPBP UGT8 DEPTOR
ZCRB1 TTLL10 RP1 SREBF1 OR51E1 ELOVL5 EMC8 ITGAX CDR2L LPAR6 ODAM CHCHD10 STK24 CLDN5 SCAMP1 PCOLCE VWA8 NENF MYF5 PAK4 ENPP2 SCN4B GUCD1 HJURP TRMU
PMP22 SOD3 HADHB GRAMD2B TPST2 VIM SHE CNPPD1 PHACTR4 TMX3 BAZ2B TEDC1 MAP2K6 CA14 OR10J5 ZNF559-ZNF177 GHITM ACBD3 ACADM CAPN2 OTX1 TBC1D9B IFNGR1 EMB HSPA4
USP43 PEX13 GLRA1 NTAQ1 SLC39A2 LHFPL6 CACNA2D2 ADAMTSL3 CHCHD7 CNN3 DBR1 TREX2 CCR10 KCNH8 KLHL1 SLC20A2 SIRT2 THY1 SCRN2 FADS6 SAT1 TCHP NMRAL1 ABCC4 CARMIL2
TIRAP ARHGEF10L UBA3 DDRGK1 GPANK1 SCRN1 PTGDS PSAT1 TMEM169 NKTR IDO1 KCNA2 DNAH7 SEC24C DENND5B ACADL SCARF2 CLDND1 CPEB2 ZNF251 ISCA2 NDUFA8 HCN3 PKP3 TMT1A
VAT1 LYNX1 SEPTIN7 SBK3 TJP3 UQCR10 RBMS1 CYB5D1 NDRG1 SEPTIN4 SAMD10 HIVEP1 AWAT2 AZIN2 OSTF1 ACAD9 JUP BEND5 MSANTD3 DNAJC11 PCBD1 MMP25 TMEM250 RHOA NDUFAB1
CENPI SCNM1 RBM48 WDFY3 COL11A2 AIG1 LAMC3 MAP7D3 MRPL1 SLC25A39 TSC22D3 GTSE1 GRM6 CDH5 DRAXIN ZBTB7B PSEN2 ACHE SLC16A1 OPALIN KCTD8 CLSTN2 IMMP2L FAM184A PPP1R21
OR7C2 ESAM DNAI2 SEC61B LRRC10B NPC1 HIPK2 SNX19 BCLAF1 CD55 ATP8B1 DHRS7C CDR2 TAGLN3 ICAM1 VAMP2 ERMARD SETBP1 SFXN5 COPA SLC6A13 PLAAT1 ANXA5 ZNF567 CCDC120
SC5D DRC2 RALGDS CCDC97 OR52B4 ZBTB45 MKRN3 LAMP2 C9orf72 SOX15 DCDC2 ABCA7 ZNF449 STARD5 NEDD1 CNTN2 NPDC1 FNBP1 ANKRD34B CLVS1 MARK4 DOCK11 PARPBP RGS5 RBM27
RPRD1B KIFC3 TPRA1 CLIC4 SUCLG1 NSD2 RASAL3 FAM163A PIGT PAQR7 ITGA8 OXA1L PLEKHH1 CCN2 CCDC61 MAP1LC3B CLIC3 NOD1 TULP3 PCYT2 PIEZO1 OR1J1 C1QL4 RNF8 PPP1R14A
LPO NSMAF DCAF8 MGST2 LGALS3BP PNN OSBPL5 TOMM40L ZNF764 G6PD PHLPP1 KLK6 SLC22A8 GYG1 ELP1 IDH3B SYDE1 PCGF2 CLDN11 TM9SF4 SPESP1 SNAPIN RACK1 NUDT18 ULK1
CD14 PROM1 ZNF385A CCSER1 C11orf52 INAVA SOD1 ID1 LMTK1 DIP2B SERPINB1 BCL6B LPAR1 RNF13 POP7 DDIT3 PYGB TSPAN2 MOG KCNJ10 BMF LGR6 ZDHHC9 SIK3 CLDN4
PRKCB PLBD2 PTAR1 ACSS2 DARS2 CXCL6 ALDH2 METTL26 ALPI CAVIN1 KLF3 DAAM1 VIPR2 HCN2 OMP PRAM1 CSRP1 GLB1L SGK1 MRPS15 TRAP1 ARRDC5 TTYH2 TNRC6A ISCU
CFAP100 HSP90B1 CMC1 KBTBD12 CD151 GATM EPS15 NUP54 MAF1 TMEM81 SCRT1 ATP11C DMAP1 TOM1L2 PDCD6IP CCM2 GP2 SORD UCKL1 SPICE1 CD63 C4orf36 ITCH LCT SLC20A1
THNSL1 CA2 TALDO1 ENPEP CENPF TMED10 GSN MEIOB DSCC1 EPAS1 SMIM14 AVP PKN3 TRIM66 NDUFA10 DYRK1B TAS2R13 SBF1 CRYBA2 COTL1 SHLD1 HIP1R FAF2 TMBIM4 LRIG3
TRIM21 CLUH IK PTGER1 POLDIP2 CTSV FAM114A2 TLCD3B TNXB CDADC1 GLI2 SERPINH1 BAZ2A TMEM41B PFAS TJP2 MAP7D2 ZSCAN22 PDE6B TUBB1 RSPO1 ZBTB12 RSBN1L MPHOSPH10 SMARCD2
GFER CFLAR HAPLN4 RPL28 SNRPD1 NTN4 TTK ZMYM5 MIER3 ASAH1 ESYT1 LRIF1 PHOSPHO1 PPP2R5D DNAJB8 KIAA0513 ARHGAP12 FA2H NDUFAF8 ATP1B3 CLTRN OSBPL9 OARD1 ONECUT1 GPATCH11
NR1D2 PFDN5 ADAM23 INTS4 TBC1D15 SLC27A4 CTNNA1 PACC1 NFATC2 SV2A GNB3 GALNT12 SLC25A10 MBP IDH1 LINGO4 SULF1 CMPK2 HOXA10 NFASC KCNJ8 ARFGEF3 FOXRED2 TPD52L2 RTTN
HEPACAM FSD1 FBXO3 GTPBP8 SPAG16 SELENOP LYPLA1 SH2D3C LCN2 EIF3E SOX17 ATPSCKMT DCTN1 FABP12 TMEM89 PEX7 GLRA4 MOBP FRMD4B CAPN5 MRGPRE GABRG3 CRBN MID2 PREX2
PAQR5 TH ITGB1 CFAP300 ELOVL6 COX7B GBP3 FREM2 COASY H4C16 NDUFA12 KLF15 ASPA KMT2A KCTD20 FBXO33 SHROOM4 KNTC1 UTF1 IGSF5 AGTRAP PUS3 GPX4 CYCS ARHGEF10
RCAN2 PBK SYTL2 PARVA CCP110 CFD ZBTB14 RRM1 SDAD1 PLIN3 PHGDH TNFAIP6 CDYL2 RPS6 ATXN7 UBE2U CLEC10A MCUB KRT222 MUSK SLC18A2 CRYAB TMEM62 ARFGEF2 TIMM8A
FNTA S100A1 CRPPA DRC11 NUS1 INPP5F MAP3K10 ABCF2 PIK3IP1 LY6G6D LGMN PBDC1 ZMYND19 PIR SLC44A1 CYP2F1 INPP5A ADHFE1 PDZD7 UTS2 LRG1 PPM1N TNNT1 N4BP3 EPHB1
ST8SIA1 MITD1 CTNS MVB12A MYO1A KCNIP4 GSR KLC4 TMPRSS3 RAMAC CNTNAP2 PIAS2 DDR1 ANGPTL2 TMEM67 CLDND2 VWF TLE6 CLASP2 IGDCC4 PGCKA1 CDH18 USF3 SLC39A13 CSF1
TSPAN17 CXXC4 GP9 ZNF454 NOXA1 ABCB9 FAM234A SLC9B2 PPA1 NECAP1 ZNF726 STAB1 STAG2 PSMA8 ACER2 ACSL3 GALE ATG3 SRP68 ANKRD44 DOCK6 CIZ1 ANKRD24 TIFA RUNX1T1
OAT C1orf198 LPIN1 KCNG4 FRYL HJV IFNK MAG RGS11 ZNF622 TSACC CLPB BOK
